Organism: Homo sapiens
Source: Enrichr library DSigDB
Set type: genes related to a drug: targets, kinase assay hits, perturbation signatures and literature links
Resource: http://tanlab.ucdenver.edu/DSigDB/DSigDBv1.0/

Genes (34):
- AR (androgen receptor)
- ARSA (arylsulfatase A)
- ATM (ATM serine/threonine kinase)
- CYP1A1 (cytochrome P450 family 1 subfamily A member 1)
- CYP1A2 (cytochrome P450 family 1 subfamily A member 2)
- CYP2C19 (cytochrome P450 family 2 subfamily C member 19)
- CYP2C9 (cytochrome P450 family 2 subfamily C member 9)
- CYP3A4 (cytochrome P450 family 3 subfamily A member 4)
- ESR1 (estrogen receptor 1)
- ESR2 (estrogen receptor 2)
- FGF22 (fibroblast growth factor 22)
- GAA (alpha glucosidase)
- GBA1 (glucosylceramidase beta 1)
- GSK3B (glycogen synthase kinase 3 beta)
- GSTO1 (glutathione S-transferase omega 1)
- HPGD (15-hydroxyprostaglandin dehydrogenase)
- HSD17B10 (hydroxysteroid 17-beta dehydrogenase 10)
- IL1B (interleukin 1 beta)
- INS (insulin)
- KDM4E (lysine demethylase 4E)
- NFE2L2 (NFE2 like bZIP transcription factor 2)
- NOS3 (nitric oxide synthase 3)
- PAFAH1B2 (platelet activating factor acetylhydrolase 1b catalytic subunit 2)
- POLB (DNA polymerase beta)
- PPARG (peroxisome proliferator activated receptor gamma)
- RECQL (RecQ like helicase)
- RGS4 (regulator of G protein signaling 4)
- SLC2A1 (solute carrier family 2 member 1)
- SLC9A1 (solute carrier family 9 member A1)
- SLC9B2 (solute carrier family 9 member B2)
- STK33 (serine/threonine kinase 33)
- UGT1A10 (UDP glucuronosyltransferase family 1 member A10)
- UGT1A7 (UDP glucuronosyltransferase family 1 member A7)
- UGT1A8 (UDP glucuronosyltransferase family 1 member A8)

Set: phloretin CTD 00006528
